Transcription factor: SCMH1 (Scm polycomb group protein homolog 1)
Species: Homo sapiens
Database: ChEA3 tissue library, brain
Content: genes co-expressed with the factor in samples of this tissue

Co-expressed genes (300):
SIGLEC27P, RCBTB2P1, RP11-169K19.1, OR8B4, HMGB1P25, PIK3R4, OR8B6P, RP11-15E1.6, FHOD1, SPATA31F2P, RP11-145A3.4, AC011406.2, OR4C10P, FCAMR, SDHDP1, CNN2P2, NT5DC2, ILF3, DPYSL5, TTTY25P, LGALS2, MTND4P32, TSPY1, OR10H1, PGLYRP1,
PPP1R12BP1, PHGDH, MCM7, TUBB, BNIP3P40, SSRP1, RSL24D1P8, DTX4, ZNF768, RP11-656G20.1, RPL3, RP3-343K2.4, COL6A6, RP11-959F10.6, MACROH2A2, PCF11, DYNC2I2, RP1-20I3.3, CKAP2P1, FREY1, SRC, F2R, MTND5P40, SAP130, IGSF22,
HIGD1AP6, SMARCA4, CTD-2542C24.9, RP11-206L10.2, FABP5P10, AC105402.3, BNIP3P8, C1QL4, CTC-312O10.2, CCDC86, EEF2, AC008280.3, NSD2, RBBP4, CTD-3018O17.5, XPO5, RP5-1115A15.2, GNG4, BTG1P1, PPP1R11, FAR1P1, CRACD, PGD, RP11-274B21.5, LMNB2,
TMEM225, WIZ, UBAP2L, TRIM28, VANGL2, CHAT, CNTFR, TUBA1B, NUP62, NCAPD2, IMPDH2, RP11-114H7.2, IGSF3, IPO9, YBX1, RPL8, RPSA, SDHDP6, PHB1P12, ZMIZ1, CBX2, RPL35AP23, RPL23AP58, RGMA, SGO1P2,
NUP210, CTC-830E23.1, SCRIB, RPLP0, TIFA, KRTAP21-2, OR7E87P, SBK1, U2AF2, CRMP1, DPYSL3, DIDO1, CTB-50L17.2, PHOX2B, EEF1D, RP11-335G20.7, HMGA1, HOXB3, AC005307.3, LRP5, PTOV1, RPS20P31, HOXB4, FOXN3P1, FOXK2,
BCKDHA, CPXM1, FZD2, PLXNA1, GATAD2A, PAFAH1B3, PLPPR3, ZNF74, EEF1G, SEC24C, IGSF9, PTBP1, EFNA2, RP1-179P9.3, SUMO4, TIMELESS, B3GALNT2P1, FTLP19, SEC16A, MGAT4D, BRD2, SND1, MTCO3P19, SIX5, FAM171A2,
CHD4, FAR2P4, RP11-74B21.1, FBXL19, RP11-424I3.1, NIPA2P5, ROR2, DCHS1, MAGED4B, GOLGA2P7, GCN1, NDUFB1P1, NCF1C, MAST2, MAZ, RP11-259P6.3, RP11-373N22.4, TSPAN18, TCF3, CYCSP8, RPL23AP42, RPS5, UBA1, PTPRF, MARCKSL1,
UBA52P8, SLC16A8, CDH24, DCAF7, EWSR1, GAREM2, GRAMD1A, PATZ1, AC027612.1, CBLC, NXPH4, USP22, CTD-2015H6.2, KIF21B, AC009474.2, SREBF2, CTC-360G5.8, MTND5P33, PTPRS, BAG6, SRRM2, RP11-465K4.4, ELOA3DP, SLC25A6P3, IQCJ-SCHIP1,
XAB2, RPS2, PRELID3B, NYNRIN, CACNA1H, PLEKHG7, APEX1, MATCAP1, SQLE, OR4C14P, AHCY, RP11-676F20.2, LPCAT3, ETNK2, MAPRE1, PPIG, HNRNPU, RP4-791K14.2, RPL18A, TMEFF1, AURKB, SMARCB1, SLC22A20P, KCTD15, SEMA5B,
SF3B2, POLR3C, NEO1, NOTCH3, GOLGA8UP, AKAP8L, RP11-713H12.2, TCF7L1, RING1, RP11-344N10.4, CRABP2, RPL29, PLEKHO1, PARP6, CENPV, BARD1, ATXN2L, TAF5L, VPS16, GPC2, AKT1, RAI1, AGRN, OR52B1P, RFC3,
NOLC1, FDPS, IGF2BP1, RIPK4, SMAP1, ANAPC5, KIF22, TRAFD1, RP1-152L7.8, MARCHF4, VWCE, CDCA4, ACTG1, CDCA5, MYBL2, TUBB3, AC005336.5, HMGN1P26, RP11-85L21.5, KDM1A, FADS1, FADS2, EIF3L, CPNE1, EEF1A1,
GPS1, RNPS1P1, REPIN1, SH3PXD2B, DPYSL4, CHST15, AIMP1P1, MDFI, DAG1, EHMT1, PABPC4, PES1, H4C3, SYT10, NREP, B4GALNT4, FUS, HOXD4, RPS12P31, TBP, CBX1P4, SAMD10, DHX9, PABPC1, RP11-11A5.1
